# L-aminoadipate-semialdehyde dehydrogenase [NAD(P)+] activity

Organism: Xenopus laevis
Source: Gene Ontology annotations
Aspect: molecular function
Evidence codes: IEA electronic annotation

Catalysis of the reaction: (S)-2-amino-6-oxohexanoate + NAD(P)+ + H2O = L-2-aminoadipate + NAD(P)H + 2 H+.

Genes annotated directly (2):
- aldh7a1.L (aldehyde dehydrogenase 7 family member A1 L homeolog): enables, IEA
- aldh7a1.S (aldehyde dehydrogenase 7 family member A1 S homeolog): enables, IEA

Identifier: GO:0004043
Synonyms: L-aminoadipate-semialdehyde dehydrogenase activity
Parent terms: is a aldehyde dehydrogenase [NAD(P)+] activity
